Organism: Drosophila melanogaster
Source: FlyEnrichr library GO Cellular Component 2018
Set type: genes annotated to a Gene Ontology cellular component

Genes (30):
Meics, Mink, chb, DCTN1-p150, Cp190, ncd, pav, rod, spag4, mars, Klp67A, galla-1, mei-38, Eb1, Zw10, aurB, tacc, sub, aurA, Lis-1, Kebab, CLIP-190, Zwilch, polo, mad2,
Ran, Klp10A, CG32318, Klp59C, Klp61F

Gene set: spindle microtubule (GO:0005876)
